GO term: ooplasm
Species: Bos taurus
Database: Gene Ontology annotations
Description: The cytoplasm of an ovum.
Identifier: GO:1990917
Parent terms: is a cytoplasm
Child terms with annotated genes: cytoplasmic lattice (4)
Aspect: cellular component
Evidence codes: IEA electronic annotation

Genes annotated directly (2):
- PADI6 (peptidyl arginine deiminase 6): is active in, IEA
- SCAPER (S-phase cyclin A associated protein in the ER): located in, IEA

Further genes annotated to more specific terms (3):
NLRP5, OOEP, TLE6
